Gene list: NCAN
Species: Homo sapiens
Database: Harmonizome dataset Pathway Commons Protein-Protein Interactions
Description: neurocan. Neurocan is a chondroitin sulfate proteoglycan thought to be involved in the modulation of cell adhesion and migration.[supplied by OMIM, Jul 2002] (NCBI Entrez Gene Database, 1463)
Link: http://www.ncbi.nlm.nih.gov/gene/1463
Set type: interacting protein
Association: protein-protein associations from low-throughput or high-throughput protein-protein interaction data
Measurement: association by data aggregation

Genes (31):
B3GALT6, B3GAT1, B3GAT2, B3GAT3, B4GALT7, CHPF, CHPF2, CHST11, CHST12, CHST13, CHST14, CHST15, CHST3, CHST7, CHST9, CHSY1, CHSY3, CNTN2, CSGALNACT1, CSGALNACT2, DSE, DSEL, GXYLT1, HMGB1, L1CAM,
NCAM1, NRF1, PTN, TNC, TNR, UST
